Gene set: PMC8438179-DataSheet2.xlsx-JQ1 Down NeuroCoV Vs IIH DCMeta-Unnamed 1
Species: Homo sapiens
Database: Enrichr library Rummagene signatures
Study: PMC8438179
Set type: gene sets mined from supplementary tables of open-access papers
Resource: https://rummagene.com/

Labelled down (11):
- ATP9B (ATPase phospholipid transporting 9B)
- CAMKK2 (calcium/calmodulin dependent protein kinase kinase 2)
- DNAJC1 (DnaJ heat shock protein family (Hsp40) member C1)
- EXOC3 (exocyst complex component 3)
- NACA (nascent polypeptide associated complex subunit alpha)
- RNF141 (ring finger protein 141)
- THOC7 (THO complex subunit 7)
- TM9SF3 (transmembrane 9 superfamily member 3)
- UFL1 (UFM1 specific ligase 1)
- UFM1 (ubiquitin fold modifier 1)
- VAV3 (vav guanine nucleotide exchange factor 3)
